Relations of Homo sapiens HCN1 in MSigDB transcription factor motif sets, through Pathway Commons

HCN1 has its expression controlled by CUX1; ESRRA; GATA1; GTF3A; HNF1A; IL10; MECOM; MEIS1; MYB; NF1; NR1H4; ONECUT1; REST; RORA; SF1; TGIF1.